Organism: Homo sapiens
Source: GTRD 20.06 (part 3 of 3)
Method: at least one ChIP-seq meta-cluster of the factor in the promoter, -1000 to +100 bp from the transcription start site

Bound genes, continued:
INTS10, CMTR1, OAZ1, DDX31, AARS2, DYNLT4, INTS6-AS1, ADSL, FAM227B, NSL1, COMMD2, RASGRP3, ZFYVE1, ADAT1, AL512598.1, AC008572.1, CUL4B, SMG1P5, ODC1, RNF216P1, MYO9B, MIR3153, FBXO11, RPP40, BAIAP2-DT,
CWC25, AC137590.2, SLC39A14, ENSG00000272523, BDP1, RPL18A, A2M, EXD1, SLIT1, AC018552.2, PAX8, PTPN11, AP001107.2, DAGLA, ENSG00000228933, SIK2, STAM, RBM34, YWHAE, AARS1, SLC25A13, MERTK, SLC25A25, ABT1, TTI1,
FERMT2, RPL18, ENSG00000278013, MED26, CAMK1, SNX5, CCDC85A, AL139384.2, RNF14, TRIM24, EXOSC8, BLVRB, CETN3-AS1, ENSG00000261423, THEM4, CTNND2, ENSG00000242507, RNF213-AS1, PRORSD1P, C10orf88, POLR1F, AC016700.3, DTWD1, TSGA10, AP000757.2,
AC012358.3, CSTF1, MXD1, MTCO3P13, BRMS1L, YWHAG, MYO3B-AS1, LY6G6F, ZNF852, MTCO2P12, COPS8, MTX3, ENSG00000281311, PHF23, ENSG00000272273, DMAP1, CENPQ, ACADVL, SLC33A1, ZNF101, LINC02167, ZNF17, MTHFSD, PARP11, SF3B4,
AP2M1, FNTA, GDF5, STIM2-AS1, ENSG00000263020, RALGAPA2, SMIM13, GSTO1, REL-DT, NUDT1, ATXN2L, ZBED8, FAM149B1, AC106730.1, FKBP9, INTS1, TBX3, STK36, CPED1, BTK, AC027644.3, GRIN3A, KCNJ3, SLC2A4, RUFY1,
ZDHHC6, RIT1, PKMYT1, TUBA4A, DELE1, ENSG00000259595, HNRNPA2B1, VRK2, MACROH2A1, AP003068.1, MAP4K4, LRRC23, ENSG00000181222, NTAQ1, SEC61A1, ZNF341-AS1, RNVU1-19, AC005280.1, SLC41A2, ZYX, MTARC2, GVQW3, LIME1, OTUD6B-AS1, AC009812.1,
TARS1, SOD1P3, UNC119, SAMD10, ENSG00000214657, TLN1, ENSG00000261582, LRP1, STK40, ZNF174, PTRHD1, FASTK, ENSG00000266929, LIN52, TRPM8, TBCD, ENSG00000238164, ZNF395, AC012313.7, SEC14L5, ITGB5, LOC105373888, VPS13D, ERRFI1, ADM,
RELT, SEC14L1, AL133551.1, TAT-AS1, TMPOP2, ENSG00000255568, TNR, STARD7, PRKAA2, ESR2, AC005229.4, CEP128, SYNCRIP, ENSG00000259121, ENSG00000227953, BCL6, SAMHD1, WDR89, GLMP, PCMTD2, PPAN, SNAI1, DTD2, HPCAL1, FUS,
ENSG00000239569, PTCH2, MTRNR2L2, HDHD3, NUP58, PER2, LY6G6F-LY6G6D, LOC100420966, LLGL2, ZFYVE19, SLC37A3, BTF3L4, TK2, PPP1R3E, RASSF6, DHX35, IPO4, SSBP4, ENSG00000244879, TUBA1B, PPM1F, TUBB3, DNPH1, ENSG00000258101, ABLIM1,
ENSG00000264920, F2, SPHK2, COMMD6, CRYZL1, BX284668.6, RBM12, HYLS1, KDM4B, RPLP1, ENSG00000239985, MPND, PPIA, DDX59, RNU7-96P, ENSG00000256148, PFN4, AC022164.1, MLXIPL, TMEM278, RPE, CAMK2D, GATB, HM13-AS1, ARHGDIA,
TXNDC17, GIPC2, NDRG1, AC009107.1, MRPS21, ESYT1, IPO13, ECPAS, AL132711.1, AP000347.2, AC005332.1, DLL3, UBE4A, ENSG00000236121, NECTIN2, KCNJ1, ENSG00000279939, GUSB, TSLIG2, CKMT2-AS1, ARHGAP17, P2RX5, MRPS27, ENSG00000238279, ACKR2,
NME9, RBM28, NOC3L, LDLR, ITGA3, MTND6P22, E2F7, DDX5, NIBAN1, PTP4A1, DNTTIP2, ENSG00000279448, PPIL1, LINC02930, ENSG00000228065, RIMOC1, ANAPC5, PAH, ABITRAM, TAP2, ITK, COLGALT1, DPM2, STAG3L5P, CCDC12,
TBC1D4, GYS1, DAD1, EFCAB14, SURF1, PLCG1-AS1, TACO1, COQ5, ENSG00000251586, ZSCAN30, PXDN, ENSG00000198106, MAP2K2, SSC4D, KCNIP2, WDTC1, TMEM18-DT, ZSWIM9, ZBED11, EEIG1, PPIL3, SNX33, LDB1, SNORD65C, ALAD,
SPAST, AC004948.1, ANKMY1, SMPD4, ARL5B, KMT2E, ENSG00000271250, OSTC, PRMT5, SMARCE1, CPNE5, ENSG00000276019, B4GAT1, JSRP1, AP004609.3, ABI2, YIPF5, SPATA1, FBXO8, TMEM106A, ENSG00000250508, LOC441179, WWOX, EPC2, AL136131.3,
ZFP37, LOC100996437, RN7SL160P, OLMALINC, EHBP1, TSPYL2, ARF3, UPRT, MAGI3, PEX14, FABP5P3, ATP5F1E, OSER1-DT, ENSG00000264772, NLRC5, RLIG1, RPL10P13, GPATCH3, ACOT12, SDHAF2, RPSA, RNU4-45P, TANGO2, ENSG00000229947, HPR,
AC016735.1, LIG3, LRGUK, AC022154.1, COL6A4P1, NICN1, MALT1-AS1, RPS2P37, FAM131A, ZW10, ILK, LOC105370061, MIR3190, RTN4R, PLEKHA3, PTPA, ERMAP, ARHGEF33, GAA, SOCS4, RAD52, ERICH1, MIR647, ORMDL2, PGC,
AGXT, TEX2, VMA12, SLC16A6, DEF6, KIAA2013P1, LRMDA, C20orf204, NEXN, ENSG00000268407, ENSG00000231881, GEMIN6, AL359710.1, CAPZB, SGSM3, SLC67A2, HDAC11, ENSG00000124593, RNPS1, PRKCZ, EEF1AKMT2, RALGAPA1, MFSD12, UBE4B, SUGCT,
PTMA, DNAJC2, ENSG00000151327, ERCC6, DXO, RPS6, YPEL3-DT, ENSG00000257489, ZSCAN12, C6orf52, TSPOAP1, FKTN, RUSF1-DT, ADAM28, PRPF31, HCN3, PRPS1, ERBIN, KCTD5, SLX9, ADAMTS7P4, ELK4, CLTC, ZNF487, SHISA5,
PRKAR1A, TAF1D, ABHD10, ARIH2, AL357127.1, CCDC28A, BLM, DHPS, MIR4479, DPP4, ETFRF1, DNAAF8, MOB3A, OR6J1, RGS14, ZNF444, MT-ND2, ZNF784, SNURF, PRH1-PRR4, YAP1, UPB1, LIMS1, CENPM, TNFRSF8,
RABGGTA, ENSG00000272259, ART4, LARP7, AP003031.1, CRLF1, ATP1A1, KDM6B, TMEM87B, POLDIP3, MLST8, LRP2, ATRAID, GOLGA8B, RPS4XP3, ENSG00000229931, DHDDS, H2AC17, MRNIP, ENSG00000261553, MPV17, CTSB, SEC23A, AC023481.1, ENSG00000247735,
DLC1, EXOC3L4, PEG10, ZRANB2-DT, HSD17B1-AS1, CLSTN3, AC026740.1, NAGPA, AC019211.1, PUM3, APOL2, C8orf44, ALG10, ENSG00000248105, TMEM242, ENSG00000235663, ENSG00000273106, NAIF1, RPIA, ENSG00000231160, MBD2, ZNF214, TM4SF5, SYNRG, SNHG11,
GRM3, CRLS1, ZNF311, EFHB, DNAJC4, CEMP1, THAP7, MBOAT7, RORA-AS1, ENSG00000280129, ENSG00000217862, FOXK2, METAP2, NDUFS6, MTAP, DHX36, MECR, ITGB3BP, SMARCC2, PCSK1, NFU1, NDUFS3, EEF1AKMT1, FERMT1, TMEM51,
G3BP1, EMC7, NECAP2, FRMD4A, FAM228B, ASXL2, KIF21A, NSMF, RAB30, HORMAD2-AS1, ERV3-1, ERF, ATP6V1C1, NIP7, AC142472.1, AC013549.3, STK32C, ENSG00000228903, UROD, CDC7, SIRT1, ENSG00000279119, DAXX, LOC124907725, PSRC1,
CYP21A2, HLA-DMA, SIPA1L1, AGFG2, ZNF554, AC145285.6, SELENOF, ENSG00000271991, CLIP1, AC010336.2, PABPN1, NQO2-AS1, TFB2M, MAPRE2, PHLDA3, ANGEL1, DCAF6, TTC21B, C12orf57, ANKRD6, AKAP8L, ZDHHC4, AC010809.3, ARL6IP6, SPRYD3,
SUGT1P3, BPHL, HORMAD2, VMA22, TNFRSF1A, TASOR2, WDR24, SNORD60, NBEA, COA3, ENSG00000261717, EPHA2, VWA7, IDH3B, XPOT, RPL37, OGA, PSEN1, PRRT2, POFUT4, MYH9, MIR4727, ZBTB48, CPEB4, ENSG00000164393,
ENSG00000277041, ENSG00000261427, DSCAML1, ADAM17, ACTR3, UTP4, ENSG00000226284, ACO2, RWDD3, CCT6P3, SLC25A36, PARS2, FXR2, RNY1, AQP10, CALD1, NCAN, EYA3, ENSG00000279283, CANT1, COX4I1, HEATR5A-DT, CPEB2-DT, RBM7, RNU6-430P,
ENSG00000237786, NOX5, ENSG00000229498, TAF10, MIDN, MIF, ENSG00000233352, MIR100HG, TRAF3IP2-AS1, DYNC2H1, PF4V1, TTBK2, R3HDML-AS1, TYW1B, CHUK, RNF123, CCDC106, MS4A6E, CTF1, MXRA7, NDUFC2-KCTD14, TXNDC5, METTL23, H4C12, FTL,
CCDC82, GRAMD1A, MIR933, TOMM40, GTPBP8, STT3A, SPTLC1, CHMP4C, BLTP2, B4GALT2, TXNDC9, NUTF2, XTBD1, FOSB, TADA1, AC110769.2, BFAR, CDPF1, CD164, RPH3AL, PA2G4, PTP4A2, PHF7, PPIG, AL360012.1,
ENSG00000224441, SCAP, FRG1, VWA1, AC145207.2, RN7SL832P, TRIM65, GLIS2-AS1, BCL2, ARID4B, LINC01549, PLEKHM3, ZNF607, SMAD4, RPL23AP5, FIS1, AC242426.2, HAUS8, ENSG00000251298, LOC102724849, DIP2C, SEC14L2, ARFGEF2, MBD6, HSPA4,
ZNF329, DLG1-AS1, H2AC12, LGR4, TECR, SLC25A39, ABHD1, UBXN2B, WT1, ZBTB21, LINC00379, STAT1, ASGR1, MTCH1, PPP1R9B, AKIRIN2, MYO1B, BMP4, POLR3C, PIK3R3, HMCES, TDG, ENSG00000277599, AL355803.1, RTF2,
CX3CL1, ESF1, LSM4, PARP4P3, ABCE1, FBLN1, NOLC1, PSMD7, EEF2K, AC022150.1, MGST1, ZPR1, GSTA4, CLN8, ZNF687, CREM, STX7, AC016257.1, CSNK2A2, CCZ1B, EZH2, TMEM131L, FRG1-DT, CSNK2A1, PELATON,
TJP1, LYL1, FDXR, CASP2, ASL, POU6F2, ENSG00000279086, FAAP100, DVL1, SCMH1, PRKD3-DT, AL033528.2, C19orf53, KDM4A, TYMP, LEFTY3P, THAP11, RBSN, ZKSCAN3, ENSG00000261884, MAPK1, H3-3B, UBE3D, TRIB1, CCDC47,
ENSG00000238045, ENSG00000223653, LRRFIP2, RPL28, AC125611.3, RN7SL141P, ENSG00000272916, YTHDF3, DSTN, SH2D6, ACTL6A, SULT2B1, RPRD2, ZNF280D, ENSG00000270604, AC010719.1, SPTSSA, TXNDC12, RPS8, SMARCAD1-DT, L3MBTL1, STRBP, HMGB2, ENSG00000261611, PSMD9,
VPS33B, RPL18AP8, FBXL19-AS1, UNC50, AC242426.3, AC097641.2, R3HCC1L, CHN2, ISCA1, SOX9-AS1, AAAS, TAF12, SPIN3, ENSG00000235354, AL080276.2, TRRAP, HYI, AC009088.2, ZNF235, MAFF, INTS14, EMC8, KRABD2, SUPT4H1, LINC02372,
HPS5, RPL13A, GMCL1, NDUFAF1, TPD52L2, H2BC6, DDI2, ENSG00000237499, LIPT1, ITIH5, CCDC66, MYL6, COX7CP4, MED1, SLC25A6, UBE2Q2P1, ZFYVE16, ENSG00000260729, ZFYVE21, AC009961.1, OTOA, LOC100128548, SMTN, H2AC6, CHTOP,
RCC1, MCOLN1, SMAD3, AC116025.2, LOC100422398, TFRC, PPFIA3, CLCC1, SLC37A4, ERCC4, CHCHD10, ACTR8, RSRP1, H4C16, VPS45, UBE3A, ZNF773, PEX12, ZNF839, XPOTP1, U2AF2, GPBP1L1, STC2, C2CD2L, VPS9D1,
DOCK6, PSTK, ZBTB1, LOC100506235, AL161896.1, TBC1D8B, SPRED2, ENSG00000270024, ZBED3-AS1, LINC01101, QPCT, OGFR, LOC124906002, WSCD1, LINC01890, ENSG00000217314, SNX17, UGDH-AS1, C1orf159, LPXN, METTL8, ENSG00000263307, ELMO2, NOXO1, ENSG00000260302,
COX11, DPP9, ENSG00000234690, YME1L1, AURKAIP1, ENSG00000248278, NCAPH, PAFAH2, MYLIP, MTNAP1, ENSG00000277782, SCARNA2, CAMK2N1, CAMK2B, HMGXB4, TSSK4, KCNJ15, RIPK2, GLUD1P3, EXOSC4, TNPO3, UTP14A, SEPHS1, OSBPL7, SPATA13,
CLMN, PRMT6, SCAF4, ZBTB35, ENSG00000243385, ZFAND2A-DT, IRF2BP2, AL359711.2, RBM14, TTC28, LAMA5, ZDHHC5, CDH10, UGT2B7, LOC102723670, ENSG00000279140, GMPS, RPS2, RPL19, RFT1, INTS7, CCDC61, ENSG00000280440, ENSG00000226965, SEPTIN7,
ENSG00000235108, ENSG00000259080, TMEM59, NOTUM, TSEN15, ENSG00000270188, TTC9C, CCDC88A, KPTN, MTHFS, YAE1, AFG3L1P, PIK3CB, RPS27, MCM9, CUL9, RHOJ, CIAO1, GRB2, PATL2, WDR7, AGRN, TRAPPC6A, TTC7A, TXNDC11,
WDR75, DRC8, LINC01623, SENP1, MBIP, SNX1, SERAC1, DTYMK, NSD2, TIMP3, SCAMP3, AC079447.1, ENSG00000279744, CDK3, TXNIP, AL009181.1, RNA5SP480, PPP4C, C5AR1, TOP2A, ZNF271P, ZNF76, CITED2, SCARNA20, FAM131B-AS2,
NGRN, MIR6781, MAP1LC3B2, TSPOAP1-AS1, CCNG2, TMEM222, MAT1A, TRAPPC1, NUTM1, NT5C, AF129075.2, GLUD1P2, KRT18P57, ENSG00000197943, KLHL22, AC092332.1, ENSG00000231188, BAP1, LINC01703, FYN, HERPUD1, ENSG00000224467, ANGPTL8, SLC19A1, SQSTM1,
PGP, HSPA1B, COQ9, PGCKA1, DAP3, GPR137C, ANG, USP36, ENSG00000260430, HYCC1, PTGFRN, FLOT2, MPC1, ENSG00000253919, G3BP2, PIM3, ENSG00000260219, ZNF646, CHRD, HNRNPLL, SNORA78, RERE, CCDC180, PLK1, DICER1-AS1,
SLCO2B1, CAV2-DT, BCL2L2, AP001160.3, E2F3, SIN3A, SHF, CTNNBL1, COPS7A, B4GALT7, TNPO2, CTDSPL2, ENSG00000236944, ATP6V1G2-DDX39B, KIF16B, ENSG00000263809, BFSP1, MRTFB, PYCARD-AS1, SLC29A3, LOC124901858, IL20, MEX3C, SRSF6, SMIM15,
LGR5, CIMIP5, ECHDC1, ENSG00000211643, LIG1, ZNF227, ZNF8-ERVK3-1, ZNF580, IFT56, POU2AF1, AL020997.2, SLC5A6, ACOT8, TIGD1, CAPN1-AS1, CYB561D1, RALBP1, TONSL, LCP1, RPS29, CHKA, RBM41, ENSG00000277108, TET3, ENSG00000228293,
SNAP23, AP001893.3, ENSG00000259060, TRIM44, LIN28B, VPS25, MIR4258, OSGEPL1-AS1, MTND6P4, SLC41A3-AS1, DHRS4L2, PRSS21, BORCS5, GPX1, FKBP4, FAM229B, AC110921.1, TMEM123, ALKBH5, ENSG00000280152, LOC124904072, C15orf61, SNRPC, TMEM203, ZNF74,
CEP78, NQO1, ALG1, PSMC2, SLC38A10, SUCLG2, DECR1, ENSG00000272677, SRSF3, APLP2, AL356309.1, AP001496.2, ALAS1, COX10-DT, TNRC6A, ATXN7L3, RB1CC1, FAM86KP, SOX18, ENSG00000273541, BABAM2, RN7SKP172, QTRT2, RCOR3, CPE,
H6PD, SCN1A, VIRMA, CYCS, SH3BGRL3, ACSM1, SH3RF2, CDCA2, NAA35, ENSG00000223768, GET3, LOC100422399, GMPR2, GGA2, TMEM169, SPRY4, ENSG00000232104, ZNF184, SDAD1-AS1, EEF2KMT, NMT1, MSH4, TMEM144, KAZALD1-DT, BRINP3,
TRAPPC12, PHKG2, AC096649.1, RNA5SP412, TMEM161B, ENSG00000272502, CACNG4, ENSG00000258648, SNAP29, TTPAL, ENSG00000233255, RELN, IQCH, LINC01124, FAM86EP, NME1, PREPL, TEAD4, TRA2B, GPATCH8, C6orf136, MEN1, AGBL3, RAB37, SPOP,
HEXIM2, CDC27, BLOC1S5-TXNDC5, HP1BP3, HIBADH, ZNF561, GTF2IP12, PNPLA7, PROC, TCAP, PABIR1, ZNF148, SLC6A9, MIR3189, TTBK1, C16orf95, RNU6-8, WNT9B, AC008897.2, SPEF2, ZNF24, PSMD4, POLR1A, FRA10AC1, ENSG00000275674,
BMERB1, ENSG00000270977, HADHA, RUFY2, ZNF182, RN7SL116P, SNX13, CNOT9, DGUOK-AS1, CPSF7, IBA57-DT, GMPPA, NOP53, TFPI2, IFITM10, PANK2, KIAA2013, TMEM259, VOPP1, ENSG00000227775, SNX6, VCPIP1, PTOV1, SERTAD3, GALK1,
AP001893.1, CNPPD1, LCLAT1, NFKB2, TVP23C, STYX, NCOR1, FPGT-TNNI3K, LCK, LOC124904890, ZNF501, AC005779.2, GLYR1, FRG1HP, AC092327.2, AL023806.1, NHLRC2, SNORA13, LMAN2, RPL26P27, SCNN1A, DNAJC28, CDHR3, ITPA, ENSG00000260352,
EPDR1, KCTD9, TTC14-DT, KDM1B, DAPK3, CHAC2, POLDIP2, RAD17, ACSM3, FARS2, ZNF768, ENSG00000264538, DGKA, RND1, AMZ2P1, BUB1, ENSG00000226465, HS3ST3B1, SH3YL1, ZC3H12A, COXFA4L2, ENSG00000264031, UQCC6, ENSG00000216687, CPVL-AS2,
RAB31, LTBP3, MLLT10, RPS15AP17, OR51Q1, DUSP18, MICOS10-DT, KDM5A, AC005786.2, GON4L, ZNHIT2, TMPO, PRMT5-DT, ESPN, PSME3, AC004477.3, KLRG1, MIR106B, AVL9, ZFR, DOLK, LMBR1, AC010969.2, SUGP1, BNIP3P40,
RNA5SP190, LCEP1, RNA5SP456, ZNF565, SYT4, ITSN1, ERGIC3, ZNF668, DPAGT1, NLRP3, RN7SKP143, PUS7, ENSG00000258465, STX1B, CLPTM1, LOC101927131, EIF3F, CAMK2G, CCDC59, MT-TW, SLC16A9, LRRC63, FANCI, ENSG00000267552, BCL7C,
MRM2, CEPT1, JADE1, NET1, ARFIP2, ABCC3, UBXN2A, ENSG00000278922, PSME2, SP5, BBC3, XPR1, PPIB, AC104135.1, TMEM35B, LITATS1, ENSG00000260812, TPRKB, SEC23B, DUSP16, PAQR4, CPOX, PSMG3, LMBRD2, SF3B1,
YIF1A, ZNF638, NAB2, PTPRH, ROCK2, NLRP14, AC133539.1, AC018695.4, PFN1, CEP120, AC004895.1, CHD9NB, CDK4, SMG1, PURA, CASP8AP2, ENSG00000254692, ZNF497, PPP4R3A, PXN-AS1, MT-TE, RBM47-AS1, GGA3, ENOPH1, ZSCAN23,
AC009097.4, EIF4A1, DLAT, FGF14-IT1, SLC61A1, SNAP47, DYRK1A, ENSG00000205464, SLC7A11, DOK6, AC012676.1, STAG1-DT, KIN, ARL6, ENSG00000283321, AC093503.2, TLDC2, MIR125B1, TRIP12, C2orf68, MICOS10, ENSG00000258168, CCT6B, ENSG00000232885, FAM135A-AS1,
NFE4, ENSG00000233483, DHX9, IGFLR1, PPP3R1, MFSD11, TPM3, TCTN1, AC120024.1, GTF3C2-AS2, SNORD22, DYNC1LI2, EPHB1, UNC80, RPS23, TBL2, DUSP22, GLS, EMP2, TMEM230, ENSG00000263627, ENSG00000180389, KYAT3, RNASEK-C17orf49, CCNT1,
AC245884.1, ENSG00000236514, CDKL3, SNORA80C, C11orf98, MOV10, PRNT, NCOA4, WARS1, MPLKIP, MIR25, LRBA, ZNF251, VIM2P, MAGOHB, NDUFB8, AC018362.1, DSC2, GGT1, G6PC3, ENSG00000260521, RCC2, CNOT2, LOC101928188, MIR3131,
RN7SK, EIF2D, DRC9, GMDS, ENSG00000170919, HROB, SS18L2, AC097372.1, SNHG20, ABCF3, ENSG00000259784, ENSG00000245768, TMEM219, BRCA1, ENSG00000260851, HIRA, SNORA38B, HOOK1, FAM86C1P, ENSG00000250634, LOC107985532, CAMKK2, RN7SL444P, HORMAD1, RN7SL117P,
SLC17A6, NUS1, CMC2, RAD21, PRDX1, ENSG00000176222, AHSG, SLC2A1, MIR1538, GIHCG, CNTN5, ZNF175, LINC01794, SLC9A1, PTK2B, IGLVV-66, ID2-AS1, ENSG00000215878, LOC124902280, GPN3, SUPT5H, ENSG00000270775, ENSG00000256028, ENSG00000231222, DICER1,
VPS51, EBAG9, MED22, TAFA2, HGS, PMS1, KCTD13, ENC1, ADIG, AGK-DT, TRMT2A, RTKN, GATAD2B, ANGPTL4, CAPN15, SBNO1, ENSG00000251357, PDHX, DQX1, LAMC1, AL136172.1, LRRC37B, HNRNPA0, IPO11, SLC35D2,
CTDNEP1, ENSG00000228848, ENSG00000229715, NPIPB2, SLC14A1, FUZ, ENSG00000228196, KCNK9, C16orf46, AXIN2, GOSR1, GAS5, EFCAB7, CTBP1-DT, PRKAB2, RAB17, HECW2, TNNT2, ENSG00000272692, MCFD2, ASB1, TBC1D17, FAM133EP, ENSG00000257730, SOS2,
ENSG00000280148, LINC02590, ZNF34, SLC38A12, ENSG00000234678, ADGRL1, TNFRSF10D, PEX19, TOMM6, ADGRG6, SOS1, ECE2, TXNDC16, FNDC11, TBC1D25, AC096920.1, SNORD46, NFE2L1-DT, ZNF142, ANKRD17-DT, HAVCR2, TTC32, LAD1, TRIM29, SCRN2,
ENSG00000256045, CDKL1, HS1BP3-IT1, AP3B2, GART, EPHB6, TRIT1, COX19, ZNF407-AS1, SYS1, DPY19L3, ENSG00000248275, PLD3, EEF1A1, RNVU1-6, ANKAR, XIAP, ATF7, NUP160, ZNF419, RUSC1-AS1, EGLN3, AL645941.1, ENSG00000259738, USP13,
KLHDC3, THRAP3, AL136964.1, AC099524.1, SERPINB9, NPAT, BOLA3, FOXD1, CHMP2A, GOPC, NECAB3, PICALM, NTN4, UBAP2, SLC33A2, SCIRT, CLPX, CARMIL1, SNRNP25, SLC22A4, LOC124904154, OGFOD2, NDRG4, RNU1-38P, LOC124900275,
CREB1, SARS1, MTO1, POLR2H, PHYHD1, RBM5, AC068831.6, ERVK3-1, ENSG00000279093, ENSG00000250962, ELOVL1, ENSG00000239995, SMAD7, MRPL43, GALM, WDR48, DBIL5P, AGPAT2, IFT74, LRRC74B, CHTF18, VSIG10L, APC, SLC60A2-DT, L3HYPDH,
SGCE, NCOA7, LCT, METTL16, IMPDH2, ENSG00000272645, SYNJ2BP-COX16, POMP, ARNT, NAE1, RIF1, C16orf89, TRIM39, RABGEF1, ENSG00000232725, SUGT1, PRR3, RFPL4AP4, ENSG00000267676, DLEC1, CRCP, CRYBG1, CNR1, MTND1P36, C12orf75,
SEC61G-DT, RPL7L1, ENSG00000275948, PPP1R2, LINC02028, PRDM15, MGAT2, ENSG00000262879, VPS54, APCDD1, RAB3GAP2, ENSG00000274922, SPATS2L, MAP9, AC093904.1, C1GALT1, ATP6V1A, CAP1, BCL2L1, CEP162, TRMT6, ENSG00000273155, ENSG00000254105, ENSG00000230438, ENSG00000217801,
PBLD, EIF4A2, TRIM15, FAM111A-DT, MESD, ZZEF1, ENSG00000270136, FASTKD5, LMTK2, NR0B2, LINC02983, YRDC, MRTO4, RMRP, SRSF2, ENSG00000254114, ANAPC13, ENSG00000229666, ENSG00000224157, ARVCF, ANXA9, OSCAR, FOSL2, BMS1P4, RBM8A,
PAPOLA, PEX39, APRT, RN7SL45P, ENSG00000261348, NOC4L, CHP1, MAU2, ENSG00000254929, ARID3A, MTG1, GOLM2, TGIF2-RAB5IF, PDGFRB, MIR1915, GID8, AC114956.1, ENSG00000256073, DHX40, SEC23A-AS1, TMEM214, CFL1, ENSG00000236646, ENSG00000251032, UBN2,
FYRD1, PARD6B, ENSG00000219993, LEPROT, SCAND1, ZNF593, ACD, MEA1, ENSG00000272455, ENSG00000260233, ENSG00000257921, SRSF7, PCBP1-AS1, TIA1, CLDND2, ENSG00000250622, NRSN2, RCE1, SAR1B, SAMM50, ENSG00000258887, BTAF1, KRIT1, JARID2, WDR1,
ENSG00000232098, KIAA0586, PPP1R11, AC087239.1, ENSG00000260742, GBE1, TMEM67, LOC105369167, DMXL1, NSUN5, TNRC18, ZNF165, TMEM68, CKAP2L, LINC02525, ENSG00000230091, IPO9, PPP2R5A, ENSG00000269403, RPSAP31, CTTNBP2NL, MVP, RAP1B, CHD8, ZNF507,
ENSG00000279035, ENSG00000228043, IFT74-AS1, POLA1, MIR4453HG, PDCD2L, DEFB128, PLEKHG2, LINC01849, GGNBP2, ZC3H6, ENSG00000242337, MIS12, AP2B1, TSPYL1, SNHG33, ESCO2, RC3H2, LSG1, RN7SL448P, BZW1-AS1, DSP-AS1, RLF, PPA2, ENSG00000253415,
SRRT, FLJ33534, PPP1R12C, ENSG00000228709, AC074050.3, PGM3, CLTCL1, DYNC2LI1, AC069185.1, RAN, KAT14, SLC43A1, VPS33B-DT, SNHG32, RNU6-358P, HDAC7, EEF1B2P5, TMCC1-DT, AKT1S1, C2orf15, ENSG00000283590, PEX2, UNC45A, UBL3, AC018653.3,
TFG, MRPS31, AL162311.3, KAT7, ERN2, PITHD1, TBCK, S1PR4, ICE2, PLA2G12B, ENSG00000226977, BATF2, MCL1, DNAJB11, CHD2, MAP2K6, MCM8, TMA7, RPS9, ENSG00000231170, ENSG00000277142, KPNA2, LOC107986237, AL591845.1, DRG2,
SPDL1, IPO9-AS1, RPS12P17, THAP5, SNORA57, DECR2, AC027688.1, EMILIN3, LOC284788, ST18, CAPN10, TXNL1, ALG11, CLHC1, ENSG00000259288, MMP24, CWC22, ANKRD10, ENSG00000230530, TRIM35, ENSG00000237947, ARHGAP12, ENSG00000230832, RAD21-AS1, LYRM4,
DDR1, FRS3, TRMT61B, ZC3H4, TSC1, AC026401.1, TXNRD1, MTNR1A, AL031848.1, AL109811.4, ZC3H18, AC079015.1, ZBTB43, ZNF446, ENSG00000223799, TTC5, MTOR, FDFT1, KRR1, THOC1, GLTPD2, MIR4521, ENSG00000250644, TCEANC2, NFIA-AS2,
IFT52, TRIAP1, PSMC3IP, C19orf73, FANCL, HTATSF1, UBB, KAT6A, OSBPL10, ENOSF1, COP1, NBEAL1, USP40, MIR4531, ZNF300, POP5, C3, GCKR, ME2, UACA, NEURL2, SLFN5, TTC6, PLA2G4D, TRAF7,
CDNF, MCRIP2, MMADHC, ATG7, GLMN, H2BC3, TRAPPC6B, CORIN-AS1, PIGU, CAMTA2, GLYATL1-AS1, CARD10, MNAT1, AC015802.4, ZNF503-AS1, SPTBN4, HJV, ENSG00000271380, CEP85, TTF1, ENSG00000238755, FNTB, DDX47, PPM1D, KCNIP2-AS1,
ENDOV, MRPL4, ENSG00000237265, ZNF219, EPPIN-WFDC6, PLCB3, ENSG00000233396, MRPL24, ENSG00000262831, ZFYVE26, SERPINA10, PARP16, WDR6, CLK3, NFE2, MAPT, VAV1, F8, ZBTB45, SRD5A1, DCTN1, CATSPER2P1, ENSG00000258325, ATP6V1G2, MTMR12,
NUF2, ENSG00000176124, RASSF8-AS1, PHF11, HMGA1, KIF22, SCNN1D, TMEM267, ARRB2, ZNF385B, GTF2I, FBXO30, STAT3, MIR4515, RMDN1, SNAPC5, RBPJ, ZNF232, ZNF367, MEIS2, HSPE1, ZEB2, KRT223P, AL161937.1, ZNF561-AS1,
H2BC17, ASPSCR1, ABCA1, APOB, ADSS1, C1orf50, CLN8-AS1, ITGA9-AS1, TM7SF3, E2F6, CPSF6, MIR616, TPP1, ZNF232-AS1, ENSG00000224916, ZNF280B, PPP2R3C, RPL26, AC020978.4, CDR2-DT, ECD, DNAJC8, MICAL3, WDR59, NKD1,
CLASP2, RRBP1, ANAPC2, EIF4G1, SRARP, CISD2, AK4, ERCC6L2, PYGB, SULT1A2, PARP6, ACTG1, SMIM36, LINC01410, WASHC2C, AC068580.1, Telomerase-vert, STX8, BAZ2B, VTRNA1-1, MIR6728, ATXN1L, MIR3622B, SRD5A3-AS1, CCDC169,
PRTFDC1, ZCCHC2, ENSG00000258591, AC004803.1, TEX22, ENSG00000259161, SHARPIN, P4HB, SETD2, DTD1, VCPKMT, RPS18, TMEM101, ENSG00000268107, ENSG00000259088, ACSM5, CEP250, AP001429.1, SNORA71D, RO60, Z99774.1, MYNN, AGBL5-AS1, LOC124900193, TRIM55,
IGF2BP3, PRKD3, WDR25, AC110769.1, FUNDC2, TPI1P2, KIF27, RN7SKP175, ACAP2, DHODH, ZBTB12, ZNF84-DT, AL157904.1, NDUFV3, BZW1, LNPEP, KRTCAP3, IL10RA, A2M-AS1, SCRN3, RN7SL615P, RARA, ORC2, ENSG00000115239, SAP25,
MTF1, URAHP, DNASE1L2, RWDD1, KLHL12, SLC25A4, ENSG00000265342, INPPL1, BCL10, ENSG00000230604, CFB, CDK7, ARMH4, NDUFC2, SEPTIN5, HNRNPC, HAMP, TRAV9-1, TUBB2A, PNP, DSE, ANP32E, TPR, SP3, AC022916.1,
AS3MT, SERPINE1, ENSG00000272931, ZNF587B, SETD6, AC027801.1, THAP7-AS1, SGK2, CYRIB, CITED4, SNORA48, MAIP1, KY, AC102945.1, ZNF16, RBM22, CLP1, TTC9-DT, TMC8, ENSG00000255823, IKZF3, AIDA, ASB7, GRHPR, RADIL,
AC007250.1, TTLL9, IL19, ENSG00000188850, PLSCR4, SF1, IMP4, CTNNB1, LINC01227, MCEE, FAM193A, CAPS2, MC3R, LOC107984643, FANCA, LINC00624, ZNF212, CRELD1, NMRAL1, AC074327.1, NEU4, MMP15, RPS6P23, RHBDD3, TEN1,
ENSG00000277602, PHACTR2, DNAJC5, AHCY, SRC, CTXND1, SPIRE2, GNA13, BIVM, KIF3B, HJURP, ENSG00000253961, CDKN2AIP, CHD1, CERT1, ARIH1, DHRS1, LINC03051, BICRAL, PIGO-AS1, MUS81, CDC123, SRCAP, AC026461.3, SPAG7,
IGLV6-57, TLCD2, HMOX2, AC064836.3, MAPK7, RALA, SACK1E, PARGP1, INPP1, LINC00485, BCL7B, ENSG00000266955, ATG5, PROSER2-AS1, RPS21, SNTB2, ENSG00000197912, LRRC8A, RPN2, ENSG00000282682, SPACA5, DARS1-AS1, FN1, TMEM217, AC108488.1,
AL590787.1, COQ3, OSBPL11, ZMYM2, ENSG00000120341, MIR548AA1, TCEA2, STYK1, H2BC7, TUBB2B, ANKS3, MKKS, RAB14, PREB, TFGP1, TGFBR3, C19orf48P, MOCS3, HAUS1, ENSG00000223734, SPINK4, CDK12, RAB10, H4C1, RPL26P3,
LOC100419092, RCAN1, ENSG00000215452, ZMYM4-AS1, GTPBP3, ZNF621, HEXIM2-AS2, PACRG, SLC25A21, SNORD2, IQSEC1, RPS10, BCL2L2-PABPN1, ARHGAP24, ZFAND3, INAFM1, KMT2D, B3GAT3, NDUFA6, STX4, DNAJA2-DT, ZNF691, NTMT1, TNFAIP8, CORIN,
PSMB3, TRIM37, CNIH2, DTNB, EPB41L2, PWP1, ADNP, CCDC24, AC006076.1, SEMA6B, NDUFB7, NSG2, NUPR1, TMSB10, MMD, PIP5KL1, UBE2S, COQ10B, ENSG00000281808, ZNF563, PTCD3, EML6, TSC2, STXBP5-AS1, LINC01640,
E2F4, MTND4LP1, CNEP1R1, RANBP1, TAF1A-AS1, ABCA15P, KMT5A, MAP1LC3B, EIF4EBP2, AL357054.3, RAB3D, PCCA, MIR4733, ZNF14, AC073263.2, RALY, ENSG00000166848, ZNF512, EPCIP, ASF1B, AC010761.3, UPF1, CYTIP, SERPINA11, NFE2L2,
GTF3C6, ENSG00000273345, GGCX, MARCHF6, RALGAPB, SIRT7, TST, TENT4B, HNRNPUL1, ATP2A2, HDAC4, BUB1B, BEND6, SLC35F1, PPP6R3, FAM135A, AKTIP, NAB1, PPP1R16A, RMND5B, DDX19B, PFKP, ENSG00000267278, RPL12, ATAD3B,
RUSC1, RUNDC1, ZNF652-AS1, LPCAT3, HSPA4L, AP5S1, COG7, RAP1GDS1, LOC100505942, TEX10, CENATAC, AC092143.2, GPHN, ADIPOR1, ATAD2B, DCAF11, MRPL1, GNAZ, PSMA3-AS1, ARFGAP2, CCT7, SPAG4, LARGE2, ATP5MC2, MYO7A

Factor: HNRNPH1 (heterogeneous nuclear ribonucleoprotein H1)
